Gene list: GOBP_TRANSLATIONAL_READTHROUGH
Species: Homo sapiens
Database: MSigDB 2026.2.Hs, GO biological process
Description: translational readthrough
Exact source: GO:0006451

Members (9):
DIO2 EEFSEC EIF4A3 SARS1 SECISBP2 SECISBP2L SELENOT SEPSECS TRNAU1AP
